Phenotype: increased satellite cell number
Species: Mus musculus
Database: Mouse Genome Informatics, Mammalian Phenotype annotations of single-gene genotypes
Description: greater number of unfused cells in muscle that play a role in muscle regeneration
Identifier: MP:0000730
Synonyms: increased number of satellite cells
Parent terms: is a abnormal skeletal muscle morphology

Genes whose perturbation gives this phenotype (10):
- 2310065F04Rik (RIKEN cDNA 2310065F04 gene): 2310065F04Rik<tm1.1Boet>/2310065F04Rik<tm1.1Boet> PMID:32960481; 2310065F04Rik<em1Boet>/2310065F04Rik<em1Boet> PMID:32960481
- Cav2 (caveolin 2): Cav2<tm1Mls>/Cav2<tm1Mls> PMID:17200204
- Dmd (dystrophin, muscular dystrophy): Dmd<mdx-4Cv>/Dmd<mdx-4Cv> PMID:17961534; Dmd<mdx-5Cv>/Dmd<mdx-5Cv> PMID:20705734
- Dusp6 (dual specificity phosphatase 6): Dusp6<tm1Jmol>/Dusp6<tm1Jmol> PMID:22945933
- Fgf6 (fibroblast growth factor 6): Fgf6<tm1Thbr>/Fgf6<tm1Thbr> PMID:9284044
- Gjd4 (gap junction protein, delta 4): Gjd4<tm1.1Malt>/Gjd4<tm1.1Malt> PMID:21272575
- Myod1 (myogenic differentiation 1): Myod1<tm1Jae>/Myod1<tm1Jae> PMID:17961534
- Sox15 (SRY (sex determining region Y)-box 15): Sox15<tm1Imad>/Sox15<tm1Imad> PMID:15367664
- Synm (synemin, intermediate filament protein): Synm<tm1.1Ics>/Synm<tm1.1Ics> PMID:25179606
- Trim32 (tripartite motif-containing 32): Trim32<tm1Hdin>/Trim32<tm1Hdin> PMID:22299041
